Axenfeld-Rieger syndrome
Homo sapiens, Rat Genome Database disease ontology annotations

An eye disease characterized by anterior segment ocular dysgenesis in addition to systemic abnormalities such as dental, cardiac, craniofacial, and abdominal wall defects.

Identifier: DOID:14686
Synonyms: Axenfeld anomaly; Axenfeld-Rieger anomaly; Axenfeld-Rieger anomaly with or without cardiac defects and/or sensorineural hearing loss; Axenfeld syndrome; iridogoniodysgenesis with somatic anomalies; RGS - Rieger syndrome
Parent terms: is a autosomal dominant disease; is a syndrome; is a Eye Abnormalities
Child terms with annotated genes: Axenfeld-Rieger syndrome type 1 (2); Axenfeld-Rieger syndrome type 3 (3)
Evidence codes: EXP inferred from experiment; IAGP association of genotype and phenotype

Genes annotated directly (7):
- CHST5 (carbohydrate sulfotransferase 5): IAGP from ClinVar PMID:26893459
- COL4A1 (collagen type IV alpha 1 chain): EXP from CTD PMID:17696175; IAGP from ClinVar PMID:16199547
- DACT1 (dishevelled binding antagonist of beta catenin 1): IAGP from ClinVar PMID:26893459
- FOXC1 (forkhead box C1): IAGP PMID:12614756; IAGP PMID:15477465; IAGP PMID:18498376; 1 more
- FRAS1 (Fraser extracellular matrix complex subunit 1): IAGP from ClinVar PMID:25741868
- PITX2 (paired like homeodomain 2): IAGP PMID:16876867; IAGP PMID:19052653; IAGP from ClinVar PMID:25741868
- PTCH1 (patched 1): IAGP from ClinVar PMID:26893459

Further genes annotated to more specific terms (3):
IFT140 BMP4 HMGN2
